Gene list: sdhc
Organism: Homo sapiens
Source: Harmonizome dataset GeneRIF Biological Term Annotations
Set type: biological term
Association: gene-biological term associations from literature-supported statements describing functions of genes
Measurement: association by literature curation
succinate dehydrogenase complex, subunit C, integral membrane protein, 15kDa. This gene encodes one of four nuclear-encoded subunits that comprise succinate dehydrogenase, also known as mitochondrial complex II, a key enzyme complex of the tricarboxylic acid cycle and aerobic respiratory chains of mitochondria. The encoded protein is one of two integral membrane proteins that anchor other subunits of the complex, which form the catalytic core, to the inner mitochondrial membrane. There are several related pseudogenes for this gene on different chromosomes. Mutations in this gene have been associated with paragangliomas. Alternatively spliced transcript variants have been described. [provided by RefSeq, May 2013] (NCBI Entrez Gene Database, 6391)

Genes (8):
- SDHB (succinate dehydrogenase complex iron sulfur subunit B)
- SDHAF1 (succinate dehydrogenase complex assembly factor 1)
- SDHA (succinate dehydrogenase complex flavoprotein subunit A)
- SDHC (succinate dehydrogenase complex subunit C)
- PDGFRA (platelet derived growth factor receptor alpha)
- SDHAF2 (succinate dehydrogenase complex assembly factor 2)
- SDHD (succinate dehydrogenase complex subunit D)
- KIT (KIT proto-oncogene, receptor tyrosine kinase)
